GO term: positive regulation of apoptotic process
Species: Danio rerio
Database: Gene Ontology annotations
Description: Any process that activates or increases the frequency, rate or extent of cell death by apoptotic process.
Identifier: GO:0043065
Synonyms: up regulation of apoptosis; up-regulation of apoptosis; upregulation of apoptosis
Parent terms: is a regulation of apoptotic process; is a positive regulation of programmed cell death
Regulates: positively regulates apoptotic process
Child terms with annotated genes: positive regulation of neuron apoptotic process (9); positive regulation of execution phase of apoptosis (1); positive regulation of apoptotic signaling pathway (9)
Aspect: biological process
Evidence codes: IBA biological aspect of ancestor; IDA direct assay; IEA electronic annotation; IGI genetic interaction; IMP mutant phenotype; ISS sequence or structural similarity

Genes annotated directly (21):
- badb (BCL2 associated agonist of cell death b): acts upstream of or within, IDA PMID:12727206; IGI with ZFIN:ZDB-MRPHLNO-060608-1, ZFIN:ZDB-MRPHLNO-060608-3 PMID:16543226; IGI with ZFIN:ZDB-MRPHLNO-060608-1, ZFIN:ZDB-MRPHLNO-100621-7 PMID:20356836
- bcl2l16 (BCL2 like 16): acts upstream of or within, IDA PMID:24778760 | involved in, IBA
- bida (BH3 interacting domain death agonist): acts upstream of or within, IDA PMID:16888646 | involved in, IEA
- bnip3 (BCL2 interacting protein 3): involved in, IEA; IBA
- bnip4 (BCL2 interacting protein 4): involved in, IEA; IBA
- casp9 (caspase 9, apoptosis-related cysteine peptidase): acts upstream of or within, IDA PMID:16888647 | involved in, IEA
- caspa (caspase a): acts upstream of or within, IDA PMID:12464617
- caspb (caspase b): acts upstream of or within, IDA PMID:12464617; IDA PMID:19220579
- fadd (Fas associated via death domain): acts upstream of or within, IDA PMID:16888647
- fas (Fas cell surface death receptor): acts upstream of or within, IDA PMID:16888647
- hdr (hematopoietic death receptor): acts upstream of or within, IDA PMID:16888647
- kctd13 (potassium channel tetramerization domain containing 13): acts upstream of or within, IMP PMID:22596160
- melk (maternal embryonic leucine zipper kinase): involved in, ISS
- oma1 (OMA1 zinc metallopeptidase): involved in, ISS
- phlda3 (pleckstrin homology-like domain, family A, member 3): involved in, IEA; ISS; IBA
- plekhn1 (pleckstrin homology domain containing N1): involved in, IEA; IBA
- rela (RELA proto-oncogene, NF-kB subunit a): acts upstream of or within, IGI with ZFIN:ZDB-MRPHLNO-060331-1, ZFIN:ZDB-MRPHLNO-060524-17 PMID:16507571
- scrib (scribble planar cell polarity protein): involved in, ISS
- tnfrsfa (tumor necrosis factor receptor superfamily, member a): acts upstream of or within, IDA PMID:16888647 | involved in, IBA
- tp53 (tumor protein p53): acts upstream of or within, IGI with fancd2 PMID:14667412; IMP PMID:15630097; IGI with ZFIN:ZDB-GENO-980202-1249, ZFIN:ZDB-MRPHLNO-050107-3 PMID:16096653; IGI with ZFIN:ZDB-GENO-980202-1249, ZFIN:ZDB-MRPHLNO-070126-7 PMID:16096653; 12 more
- tradd (tnfrsf1a-associated via death domain): acts upstream of or within, IDA PMID:16888647

Genes annotated directly: involved in, IEA (8):
- abl1 (ABL proto-oncogene 1, non-receptor tyrosine kinase)
- bcl10 (BCL10 immune signaling adaptor)
- casp20 (caspase 20, apoptosis-related cysteine peptidase)
- casp22 (caspase 22, apoptosis-related cysteine peptidase)
- diablob (diablo, IAP-binding mitochondrial protein b)
- htra2-15 (HtrA serine peptidase 2)
- phlda2 (pleckstrin homology-like domain, family A, member 2)
- si:rp71-1c10.7 (si:rp71-1c10.7)

Genes annotated directly: involved in, IBA (21):
- htra4 (HtrA serine peptidase 4)
- htra1a (HtrA serine peptidase 1a)
- gramd4a (GRAM domain containing 4a)
- si:dkey-10b15.8 (si:dkey-10b15.8)
- htra2-7 (HtrA serine peptidase 2-7)
- jmy (junction mediating and regulatory protein, p53 cofactor)
- lats2 (large tumor suppressor kinase 2)
- tfpt (TCF3 (E2A) fusion partner)
- map3k10 (mitogen-activated protein kinase kinase kinase 10)
- bada (BCL2 associated agonist of cell death a)
- gramd4b (GRAM domain containing 4b)
- si:dkey-33c12.12 (si:dkey-33c12.12)
- tgm5l (transglutaminase 5, like)
- bcl2b (BCL2 apoptosis regulator b)
- stk3 (serine/threonine kinase 3 (STE20 homolog, yeast))
- dapk2a (death associated protein kinase 2a)
- tgm2l (transglutaminase 2, like)
- htra2-10 (HtrA serine peptidase 2-10)
- aifm2 (AIF family member 2, ferroptosis suppressor)
- htra1b (HtrA serine peptidase 1b)
- si:dkey-84o3.7 (si:dkey-84o3.7)

Shown not to apply (2):
- badb : acts upstream of or within, IDA PMID:16888646
- boka (BCL2 family apoptosis regulator BOK a): acts upstream of or within, IDA PMID:16888646

Further genes annotated to more specific terms (12):
casp10, fbxw7, gsk3ba, gsk3bb, nck1a, nck1b, rilpl1, si:ch211-158d24.4, si:ch211-218c6.8, si:dkey-29h14.10, sirt2, tnfb
